# mucosulfatidosis

Organism: Homo sapiens
Source: DISEASES (Jensen lab), knowledge channel; confidence from 1 to 5

A sphingolipidosis that is characterized by leukodystrophy, ichthyosis, skeletal abnormalities and shortened life expectancy and has material basis in mutation in the SUMF1 gene that results in deficiency in multiple sulfatase enzymes.

Genes annotated directly (1):
- SUMF1 (sulfatase modifying factor 1): confidence 5, MedlinePlus

Identifier: DOID:0050441
Synonyms: juvenile sulfatidoses; juvenile sulfatidosis; MSD; multiple sulfatase deficiencies; multiple sulfatase deficiency; multiple sulfatase deficiency disease
Parent terms: is a autosomal recessive disease; is a sphingolipidosis; is a Sulfatidosis
